1-phosphatidylinositol-5-phosphate 4-kinase activity (GO:0016309)
Mus musculus, miEAA, GO Annotations indirect mature

microRNAs (4):
mmu-miR-124-3p mmu-miR-324-3p mmu-miR-590-3p mmu-miR-758-3p
